# HCC-44

Organism: Homo sapiens
Source: Enrichr library DepMap CRISPR GeneDependency CellLines 2023
Set type: genes whose CRISPR knockout reduces the fitness of a cancer cell line
Resource: https://depmap.org/

Genes (451):
AARS2, AASDHPPT, ADRM1, AIFM1, AKIRIN1, AKTIP, ALDOC, ALG8, ANKRD49, ARHGAP11A, ARID2, ARID5A, ARL8B, ARMC5, ARMC6, ARPC2, ASPM, ATIC, ATP13A1, ATP23, ATP5ME, ATP5PF, ATXN10, BAP1, BCAP31,
BCL9, BIRC6, BRAT1, BRD2, C17orf58, C1D, C1QBP, C3orf38, C9orf78, CAD, CAND1, CAPRIN1, CARM1, CASC3, CBFB, CC2D1B, CCDC137, CCDC144A, CCDC87, CCL27, CEBPE, CEP290, CERS2, CHTF8, CHUK,
CIAO2A, CIART, CIRSR, CNN2, CNOT9, COA3, COA5, COA6, COA7, COASY, COIL, COMMD3, COP1, COQ2, COQ7, COX11, COX14, COX18, COX4I1, COX6B1, COX6C, COX8A, COXFA4, CPAMD8, CTC1,
CXCL2, CXXC1, CYC1, DARS2, DCPS, DDA1, DHX30, DHX35, DNAH5, DNAJB12, DNAJB6, DNAJC13, DNAJC19, DNLZ, DOLK, DPH1, DPH2, DPM2, DRAP1, DUOXA1, E2F3, EAF1, EARS2, EFR3A, EHMT2,
EIF3K, EIF3L, ELAPOR1, ELAVL1, ELOF1, EMC1, EMC4, ENO1, EPHB3, EPOP, ERCC6L, FAAP20, FAF2, FAHD2A, FAHD2B, FAM222B, FARS2, FASTKD5, FERMT2, FIS1, FLOT2, FMNL1, FNDC1, FOXRED1, FURIN,
G6PD, GAGE12H, GCN1, GFM1, GLMN, GLRX5, GMEB2, GOLGA8M, GOLGA8N, GOLGA8R, GOLM2, GPATCH1, GPI, GPR179, GRSF1, GTSE1, H1-2, H2AC21, H2AC8, HAPSTR1, HARS2, HCFC1R1, HECTD1, HEMK2, HK2,
HNRNPA1, HNRNPA1L2, HNRNPA2B1, HSBP1, HSD17B10, HSP90AB1, HSPA14, ICE2, IDH3A, IER3, IGF1R, ILK, IMMT, IMPDH2, INHBE, INTS14, INTS15, IPPK, ISCA1, ITGAV, ITGB5, JAK1, JMJD6, JUN, KAT2A,
KATNB1, KCTD10, KDM8, KIAA1143, KIF18B, KIFC1, KLF16, KLHL11, KRAS, KRT33A, KRTAP4-9, KRTAP5-3, LAMTOR4, LARP4, LARS2, LCE3C, LENG1, LGALS9, LGALS9B, LIN54, LIN7C, LLPH, LRRC37A3, LRRC46, LSM14A,
LST1, MANF, MAP1LC3B, MAP3K7, MAPKAP1, MAPRE1, MARCHF5, MARCHF6, MARK2, MBTD1, MCMBP, MED7, MEIOC, METTL17, METTL5, MGAT4A, MIOS, MIPEP, MLX, MPRIP, MRE11, MRPL12, MRPL16, MRPL17, MRPL19,
MRPL20, MRPL23, MRPL24, MRPL28, MRPL3, MRPL40, MRPL46, MRPL47, MRPL48, MRPL50, MRPL58, MRPS15, MRPS18C, MRPS2, MRPS25, MRPS26, MRPS28, MRPS6, MTERF4, MTRFR, MXRA7, MYD88, MYO15A, MZT2B, NAA35,
NACA2, NASP, NCKAP1, NCOA4, NDUFA10, NDUFA13, NDUFA2, NDUFA6, NDUFA7, NDUFA8, NDUFB4, NDUFS1, NDUFV1, NISCH, NME2, NPEPPS, NR2C2AP, NRDC, NSUN4, NUBPL, NUDT17, NUP58, NUTM2A, NXT1, OGFR,
OLA1, OR4C46, OR4D9, OR4K1, OR7G2, OR8I2, OST4, OVGP1, OXSM, PABIR1, PAK2, PARN, PARS2, PCM1, PDCD6, PDCD6IP, PDE12, PDS5A, PDS5B, PDZK1, PEF1, PEX11B, PFAS, PHACTR4, PHF12,
PIGW, PIK3R4, PIN4, PKN2, PLEKHM1, PLG, PMVK, PNKP, POC1B, POLE3, POLG, PRAMEF18, PRDM12, PRKRIP1, PRORP, PRRC2A, PSME2, PSME3, PSMG1, PTCD1, PTK2, QRSL1, RAB10, RAB7A, RAC3,
RANBP1, RASGRP2, RB1, RBM10, RCOR1, RELA, REM1, REXO2, RGPD4, RHBDF1, RICTOR, RMI2, RMND5A, RNF123, RNF181, RNF31, RNF39, RNH1, RPRD1B, RPUSD4, RRAGA, RRAGC, RTRAF, RUNX2, RUSC1,
SAP130, SCAF4, SEC62, SERINC4, SET, SETD2, SFTA2, SHB, SIGLEC11, SLC25A10, SLC25A26, SLC2A1, SLC33A1, SLC3A2, SLC6A19, SLC7A5, SLF1, SLTM, SMARCA4, SMARCC1, SMURF2, SNRPA, SP1, SPCS1, SPMIP6,
SPTSSA, STARD7, STN1, STRC, STT3A, SUZ12, SYNCRIP, TACC3, TADA2A, TARBP2, TBC1D28, TEN1, TGIF1, THAP12, THOC6, TIMM17A, TLCD1, TLN1, TM7SF2, TMEM97, TMX2, TNPO1, TNXB, TRAF2, TRAF6,
TRIM17, TRIM43, TRMT10C, TRMT6, TRNAU1AP, TRUB2, TSR3, TUBB4B, TWF1, TWNK, TYRO3, UBA5, UBA6, UBE2H, UBE2J2, UBE2Q1, UBE2V1, UBIAD1, UBR5, UFC1, UFL1, UFM1, UMPS, UNC45A, UQCC2,
UQCC3, UQCRB, UQCRQ, USP18, UTP14A, UXS1, VCL, VEZT, VPS16, VPS29, VPS45, VPS52, VPS54, VTI1B, WAC, WARS2, WASHC3, WDR26, WDR48, WDR73, WWTR1, XRCC2, YEATS2, YIPF3, ZC3H13,
ZRANB2
